Pathway: FOXA2 and FOXA3 transcription factor networks
Species: Mus musculus
Database: NCI-Nature Pathway Interaction Database, Enrichment Map gene sets
Note: members projected from human orthologs

Genes (43):
- Igfbp1 (insulin-like growth factor binding protein 1)
- Dlk1 (delta like non-canonical Notch ligand 1)
- Foxf1 (forkhead box F1)
- Pklr (pyruvate kinase liver and red blood cell)
- Alb (albumin)
- Ins2 (insulin II)
- Afp (alpha fetoprotein)
- Bdh1 (3-hydroxybutyrate dehydrogenase, type 1)
- F2 (coagulation factor II)
- Apoa1 (apolipoprotein A-I)
- Tfrc (transferrin receptor)
- Cebpb (CCAAT/enhancer binding protein beta)
- Pdx1 (pancreatic and duodenal homeobox 1)
- Slc2a2 (solute carrier family 2 (facilitated glucose transporter), member 2)
- Kcnj11 (potassium inwardly rectifying channel, subfamily J, member 11)
- Hnf4a (hepatic nuclear factor 4, alpha)
- Foxa1 (forkhead box A1)
- Acadvl (acyl-Coenzyme A dehydrogenase, very long chain)
- Ucp2 (uncoupling protein 2 (mitochondrial, proton carrier))
- Abcc8 (ATP-binding cassette, sub-family C member 8)
- Sp1 (trans-acting transcription factor 1)
- Pck1 (phosphoenolpyruvate carboxykinase 1, cytosolic)
- Alas1 (aminolevulinic acid synthase 1)
- Foxa2 (forkhead box A2)
- Cpt1c (carnitine palmitoyltransferase 1c)
- Acadm (acyl-Coenzyme A dehydrogenase, medium chain)
- Akt1 (Akt serine/threonine kinase 1)
- Hnf1a (HNF1 homeobox A)
- Foxa3 (forkhead box A3)
- Nkx2-1 (NK2 homeobox 1)
- Cebpd (CCAAT/enhancer binding protein delta)
- Nf1 (neurofibromin 1)
- Tat (tyrosine aminotransferase)
- Cebpa (CCAAT/enhancer binding protein alpha)
- Aldob (aldolase B, fructose-bisphosphate)
- Hadh (hydroxyacyl-Coenzyme A dehydrogenase)
- Cpt1b (carnitine palmitoyltransferase 1b, muscle)
- Gck (glucokinase)
- G6pc1 (glucose-6-phosphatase catalytic subunit 1)
- Creb1 (cAMP responsive element binding protein 1)
- Nr3c1 (nuclear receptor subfamily 3, group C, member 1)
- Cpt1a (carnitine palmitoyltransferase 1a, liver)
- Ttr (transthyretin)
